Organism: Canis lupus familiaris
Source: Gene Ontology annotations
Aspect: molecular function
Evidence codes: IBA biological aspect of ancestor; IEA electronic annotation

Genes annotated directly (1):
- UOX: enables, IEA; IBA

GO term: urate oxidase activity
Catalysis of the reaction: urate + O2 + H2O = 5-hydroxyisourate + H2O2.
Identifier: GO:0004846
Parent terms: is a oxidoreductase activity, acting on other nitrogenous compounds as donors, oxygen as acceptor
